Organism: Homo sapiens
Source: Enrichr library TargetScan microRNA 2017
Set type: predicted targets of a microRNA
Resource: http://www.targetscan.org/

Genes (654):
ZNF784, STUM, CCL22, PTPN3, ZMIZ1, TSPYL1, GGA2, C20orf203, IP6K1, TAF8, NANP, PAX8, ZNF555, ANK1, PANX2, NTSR1, SNX6, TMCO4, HOOK3, TGIF2, EHD3, HES7, TBX5, PHF5A, C11orf58,
DLGAP4, LRRC20, ARHGEF37, GNG7, NTRK2, NFIX, BRI3, TLL1, HELZ2, UNC13A, LURAP1L, ADAMTS4, REEP3, NAA38, TMEM132C, GPANK1, CACUL1, TLE5, NANOS1, CSF2RA, CELSR1, KLHL21, N4BP1, CXorf65, ZNF554,
CEP104, DNAL4, CHMP6, PDCD11, SLC6A8, SNAP91, FBXW2, KLK1, ZFAND5, FAAP20, FAM117B, TMEM201, MPIG6B, TMEM108, SLC15A1, IRF9, PPAN-P2RY11, MOB3A, CT62, ZNF713, FOXK1, CCNF, GCGR, NUMBL, IREB2,
C8A, HPSE, GOSR1, TSPO2, FCRL6, EPB41, PRRX2, ZNF213, CTSS, MGRN1, CLSTN1, TSPAN18, COX18, RTN4, RUSC2, MDM2, CAMLG, EIF5A2, GGCX, GPR37L1, SLC35F2, CIROZ, ATOSB, SFMBT2, JMJD6,
H6PD, NPTX2, SCRT2, EXPH5, SHISA3, SERF1B, PSME3, ATCAY, RANBP3, TMCC1, NPDC1, LONRF2, CPSF2, BICRA, ING5, ORAI2, COX15, IL17RA, DPYSL4, IPCEF1, TMEM242, SLC39A13, CBFA2T2, UCK2, MTMR12,
STK24, HIGD1A, DEDD, TFDP2, ATP6V1C1, STK35, SLC37A2, NOCT, CCDC125, USP9X, BTBD19, LRFN1, NOM1, MTHFSD, RAP1GAP2, USP13, ZNF585B, DBP, AMDHD1, RASD2, TMEM229A, KALRN, RDH10, TEP1, FOXD4L6,
FAM43B, PPARGC1B, TIMM10B, FZD1, ZNF714, GRID2IP, IRAK3, COL8A2, CLSPN, PKD1L2, TRIM4, ZNF506, GPRIN1, CORO1B, TADA3, KXD1, SLX4, CATSPER2, RPS6KA2, TNNI1, TRIM13, HDAC2, MGAT5B, TERF1, FOXRED2,
STAC2, MACF1, NOTCH1, MAPK1, CD34, ZNF765, CSF1, CHST1, CEP41, HRAS, SPMIP5, FKRP, KLHL5, LTO1, ERCC1, JRK, MITF, ZCCHC4, BORCS8, POLH, SMG1, FZD4, ASTN1, TMEM266, IL2RA,
RNF39, CCDC40, RYR1, RASL10B, SNX15, NUP43, MBOAT1, MEF2A, TRDMT1, UVSSA, ICMT, SOX3, SRRM4, TMED10, UNC5A, TOX4, ZNF490, CABP7, WDR3, VPS4A, PPID, ZNF587, FBXO46, GNG2, EOGT,
ZCCHC8, PAX2, CD247, KIAA0319L, MAN2B2, MMEL1, CPT1B, DHX15, NFATC1, SCARB2, FOXD4L4, JDP2, CSMD3, LIMK1, SLC8A2, KIAA1671, DUS1L, TBC1D13, C22orf46P, SLC35F6, ZNF621, NUDT19, MTX3, TRMT61A, CEP131,
PPP1R12B, IGFBP3, ARPIN-AP3S2, CDC25B, PPM1H, TRAF6, KCNE4, C6orf136, ZSCAN22, GNL3L, LRTOMT, CPLX1, SAMD8, CA5B, UBE3B, WIPI2, ZNF493, GNS, CHSY1, INPP4A, TECPR2, TMEM209, C1orf174, ZNF589, SUN2,
TNFSF13, MILR1, SLC26A1, ST3GAL3, SETD1A, DENND1A, CDK5R2, ATP13A3, LPGAT1, LINC01465, RNF144B, TNFAIP2, LLGL1, FAM169BP, SLC25A47, NXF1, FJX1, MOB3B, SIGLEC8, TENM1, B4GALNT3, ALKBH4, ADM5, SPICE1, PPP1R3D,
SCGB1C1, SETD1B, CAMKK2, SH3TC2, SGTB, LINGO3, TRIM67, TSPAN15, ORAI1, SYNRG, MRPL4, VPS53, ARHGAP11A, CPT1A, CDK12, CRKL, PIP5K1C, JADE1, WNT6, CAPN9, CD300LG, C7, P2RY13, AFAP1, DRC8,
GFRAL, UFM1, MYO1C, ALX4, TP73, FOXD4L3, SCML2, AQP6, BICD2, UBE2O, SFRP4, PDPN, PNMA2, EEPD1, CILK1, REXO1L1P, PLXND1, NSL1, TMEM184A, FAM20B, TMEM119, P2RY11, LTB, LSM12, CYB5R3,
C1orf21, DOK3, CGNL1, RRP15, NDUFS2, RABL2A, GDF10, ZC3HAV1, S1PR2, FCHSD1, ZC3H8, PCBP4, CEND1, NDRG4, SCAI, TRIM59, GPR132, HOXA7, CLMN, ACOXL, NKAIN2, B3GALT6, ISM1, ANAPC2, ZNF135,
HTR1D, ENTREP2, FOXQ1, HAUS5, NFATC3, PODNL1, MCUR1, FAM114A1, SMARCC1, SEC14L2, EFNB2, MSMO1, DNAJC5, CELF3, BAG1, PTGR3, C1orf210, ZNF345, RAB3D, GPR12, POLN, DENR, CACNG3, COX6B2, SHANK3,
RAVER2, BNIPL, TNPO2, TDRD1, IQCJ, PPP2R5C, ATG4B, ZMAT5, SEZ6, SLC41A2, RFLNB, FSCN1, TGFB1I1, BMP8A, PSD4, PIK3R3, MOSPD2, EFNB1, ABO, ZNF319, CACNG8, HAVCR1, RASGRP4, KCNMA1, NUDT15,
HP1BP3, KCNJ5-AS1, FCN1, LRP3, KIF1C, ZNF785, MROH6, POM121, KIF5C, GATA4, ZNF776, AKAP13, MYO5C, PPP6R1, SLC12A9, TCF3, TSPAN4, SLC24A4, GLI3, VMAC, ADAMTS17, SAPCD2, SLC13A5, HTRA3, PDE6B,
TMEM33, TMEM154, SLC5A5, PGAP1, AGAP9, PTPRN, AAK1, SPCS3, REXO1, HDLBP, TMEM235, CFAP418, OR7D2, AUNIP, IL17REL, HIF3A, NUDT10, PER1, SERF1A, TENT4A, APOBEC3D, SLC30A6, SPOCK1, PPFIBP1, PNMA3,
RECQL5, CDCP1, OPRL1, MOAP1, KIAA0930, UBFD1, SBF1, ICOSLG, CMIP, IGDCC4, GRK6, DCAF7, PAPLN, MS4A10, TRIM8, ZNF417, PLEKHG2, TPMT, COG2, SRGAP1, PAK6, LINC03122, OTUD6B, SIX2, UCK1,
POM121C, ADCY1, MXD4, RCC2, KIF24, PYY, SHISA5, ITPR3, TENM4, ZHX3, FOXK2, BTRC, CCDC117, PRPF4, SPOCK2, ALKBH5, FAM222A, MTRR, RAB11FIP4, SKA1, SOCS5, MYLK3, RABL2B, PLEKHG5, RPUSD1,
ATG7, SLC35C1, EFR3B, ZNF512, ATP9A, FOXD4L1, ZFYVE26, IER5, GATD1, CLYBL, LASP1, LRRC15, PRKCA, MPRIP, SCAMP4, TLX2, COL6A2, COX10, KIDINS220, SOCS4, GK5, RNF8, ZNF431, FGF11, NOL9,
TMEM102, NF2, AHNAK, SMAD9, PSKH1, PLEKHG4B, SPACA7, MVB12B, TMC1, EXTL3, AP3S2, HELZ, TOR1AIP2, SGO1, HOGA1, CYP4V2, BBS1, STMN3, PIN4, GNAO1, NDUFC2, ST6GAL2, PKD2, DBH, ADGRA1,
PTGIS, MIMS1, CELSR2, PSMD8, SNX29, AGAP3, ZBTB3, NUB1, INMT, TNFSF12-TNFSF13, PCARE, ZBTB38, GALNT6, GTPBP6, FLRT3, TEX28, AKT1S1, TBC1D24, GTPBP1, RNF170, ADPGK, SDK2, KCNQ1, NCS1, RLIM,
ANKRD13B, SACK1H, KITLG, EPS8L2, IBA57, UBXN2B, ZNF737, SIN3A, RCC1, SCGB1A1, GNA12, LGI3, WHAMM, SLC35E2A, CDT1, PER2, APOL6, GNAI3, SLC36A2, FUT2, FTO, TNFRSF11A, ZNF740, ARHGEF26, EHD2,
OPN4, INPP5B, ITGAM, SIRT3, SMARCA5, BCL2L11, PDK3, TSPAN11, KIF1A, PADI2, ARHGAP26, TBC1D20, ZNF282, SASH1, FOSB, FLYWCH1, NAV1, C16orf54, HES3, FOXD4L5, ARNT2, TVP23C, SLC35F1, SLC11A1, FBXL20,
CDK18, ZBTB40, NDUFA8, PHAX

Gene list: hsa-miR-585
